Organism: Xenopus laevis
Source: Xenbase phenotype annotations

Genes whose perturbation gives this phenotype (2):
- wdr5.L (WD repeat domain 5 L homeolog): morpholino injection PMID:22813747
- wdr5.S (WD repeat domain 5 S homeolog): morpholino injection PMID:22813747

Phenotype: absent heart
Absence of heart.
Identifier: XPO:0124725
Synonyms: missing heart
